microRNA set: GRIK1-AS1
Species: Homo sapiens
Database: miEAA, miRTarBase mature

microRNAs (1):
hsa-miR-335-5p
